# GOBP_REGULATION_OF_MITOTIC_CENTROSOME_SEPARATION

Organism: Homo sapiens
Source: MSigDB 2026.2.Hs, GO biological process

regulation of mitotic centrosome separation

Members (8):
- NEK2 (NIMA related kinase 2)
- KIF25 (kinesin family member 25)
- NSFL1C (NSFL1 cofactor)
- CEP85 (centrosomal protein 85)
- MAP9 (microtubule associated protein 9)
- UBXN2B (UBX domain protein 2B)
- CHEK1 (checkpoint kinase 1)
- KIF11 (kinesin family member 11)

Exact source: GO:0046602
